# phosphoric diester hydrolase activity

Organism: Dictyostelium discoideum
Source: Gene Ontology annotations
Aspect: molecular function
Evidence codes: IBA biological aspect of ancestor; IEA electronic annotation

Catalysis of the hydrolysis of a phosphodiester to give a phosphomonoester and a free hydroxyl group.

Genes annotated directly: enables, IEA; IBA (6):
DDB_G0267488, DDB_G0273949, DDB_G0269228, DDB_G0272807, DDB_G0290085, DDB_G0293730

Genes annotated directly: enables, IBA (5):
- apeA (hypothetical protein)
- apnA (apurinic/apyrimidinic endonuclease)
- sgmB (metallophosphoesterase domain-containing protein)
- sgmC (metallophosphoesterase domain-containing protein)
- sgmD (hypothetical protein)

Genes annotated directly: enables, IEA (11):
pde7, DDB_G0273125, pde3, DDB_G0273869, plc, regA, pde4, DDB_G0288017, DDB_G0271374, pdsA, DDB_G0271088

Further genes annotated to more specific terms (19):
calA, DDB_G0269484, DDB_G0269692, DDB_G0271270, DDB_G0272682, DDB_G0281695, DDB_G0284155, DDB_G0293392, DDB_G0293534, mtmr15, pdeD, pdeE, pldA, pldB, pldC, pldG, pldY, pldZ, sgmA

Identifier: GO:0008081
Parent terms: is a phosphoric ester hydrolase activity
Child terms with annotated genes: cyclic-nucleotide phosphodiesterase activity (8); phosphodiesterase I activity (1); C-type glycerophospholipase activity (1); D-type glycerophospholipase activity (10); sphingomyelin phosphodiesterase activity (7); glycerophosphodiester phosphodiesterase activity (4); protein adenylylhydrolase activity (1); tyrosyl-DNA phosphodiesterase activity (3)
